# Neurog1 (neurogenin 1)

Organism: Mus musculus
Source: TransmiR v3, literature

Activated microRNAs (1):
- mmu-mir-9-2: PMID 26271009
